Relations of Homo sapiens USP16 in curated interaction databases, through Pathway Commons

USP16 interacts with ALPG (IntAct/BioGRID) [PMID 28514442, 33961781]; APOM (IntAct/BioGRID) [PMID 28514442, 33961781]; BYSL (BioGRID) [PMID 35271311]; CALM1 (BioGRID) [PMID 15840729]; CALM2 (BioGRID) [PMID 15840729]; CALM3 (BioGRID) [PMID 15840729]; CCNF (BioGRID) [PMID 36114006]; CDK1 (BioGRID/HPRD) [PMID 10077596, 24013421, 26323689]; CSNK1D (BioGRID) [PMID 22939629]; DBT (IntAct/BioGRID) [PMID 19615732]; DNAJC2 (BioGRID) [PMID 33957083]; ESR1 (BioGRID) [PMID 26389696]; EXOSC10 (BioGRID/HPRD) [PMID 15231747]; FBXO11 (BioGRID) [PMID 21090589]; FOS (IntAct) [PMID 20195357]; FOXP1 (HPRD) [PMID 14701752]; FOXP2 (HPRD) [PMID 14701752]; G0S2 (BioGRID) [PMID 33961781]; H1-5 (IntAct/BioGRID) [PMID 30021884]; H2AC18 (BioGRID) [PMID 17914355]; H2AC19 (BioGRID) [PMID 17914355]; H2AC20 (BioGRID) [PMID 17914355, 21245042]; H2AC4 (BioGRID) [PMID 24013421, 36197973]; H2AC8 (BioGRID) [PMID 24013421, 36197973]; H2AZ1 (BioGRID) [PMID 21245042].
USP16 interacts with H2BC13 (IntAct/BioGRID) [PMID 19615732]; H2BC3 (BioGRID) [PMID 24013421]; H4C1 (BioGRID) [PMID 21090589]; H4C11 (BioGRID) [PMID 21090589]; H4C12 (BioGRID) [PMID 21090589]; H4C13 (BioGRID) [PMID 21090589]; H4C14 (BioGRID) [PMID 21090589]; H4C15 (BioGRID) [PMID 21090589]; H4C16 (BioGRID) [PMID 21090589]; H4C2 (BioGRID) [PMID 21090589]; H4C3 (BioGRID) [PMID 21090589]; H4C4 (BioGRID) [PMID 21090589]; H4C5 (BioGRID) [PMID 21090589]; H4C6 (BioGRID) [PMID 21090589]; H4C8 (BioGRID) [PMID 21090589]; H4C9 (BioGRID) [PMID 21090589]; HDLBP (BioGRID) [PMID 35831314]; HERC2 (IntAct/BioGRID) [PMID 19615732, 25305019, 28514442, 30279242, 33961781]; HGS (BioGRID) [PMID 35831314]; HSCB (IntAct) [PMID 24606901]; HSPD1 (IntAct/BioGRID) [PMID 30021884]; IGF2BP3 (BioGRID) [PMID 22939629, 35953000]; ILF3 (BioGRID) [PMID 35831314]; JAK1 (BioGRID) [PMID 34294846]; JPH3 (IntAct) [PMID 32814053].
USP16 interacts with LRRC59 (BioGRID) [PMID 32788342]; MAD1L1 (BioGRID) [PMID 35831314]; MYC (BioGRID) [PMID 29467282, 33546726]; NAA40 (BioGRID) [PMID 33916271]; NEURL4 (IntAct/BioGRID) [PMID 28514442, 29426014, 33961781]; NR2C2 (BioGRID) [PMID 30463901]; OSCP1 (BioGRID) [PMID 33961781]; PAK1 (BioGRID) [PMID 35831314]; PAX6 (IntAct) [PMID 35914814]; PLEKHA4 (BioGRID) [PMID 31091453]; PLK1 (BioGRID) [PMID 26323689]; PPL (BioGRID) [PMID 33961781]; PTOV1 (BioGRID) [PMID 21090589]; RACK1 (BioGRID) [PMID 35271311]; RNF8 (BioGRID) [PMID 25305019]; RPS11 (BioGRID) [PMID 35271311]; RPS16 (BioGRID) [PMID 35271311]; RPS20 (BioGRID) [PMID 34079125]; SATB1 (IntAct) [PMID 35914814]; SEC23A (BioGRID) [PMID 35831314]; SEC24A (BioGRID) [PMID 35831314]; SOST (BioGRID) [PMID 33961781]; SRPRB (IntAct/BioGRID) [PMID 28514442]; STAU1 (BioGRID) [PMID 36232890]; SUZ12 (BioGRID) [PMID 27634302].
USP16 interacts with TIPARP (BioGRID) [PMID 35439318]; TRIM67 (BioGRID) [PMID 36215168]; TSR1 (BioGRID) [PMID 35271311]; TTK (BioGRID) [PMID 28380042]; TXNL1 (BioGRID) [PMID 22939629]; UBC (BioGRID) [PMID 15171253, 17512543, 22195557, 23287719, 28190767, 29576527 and 3 more]; UBD (BioGRID) [PMID 21090589]; UBE3A (BioGRID) [PMID 22645313]; WDR54 (IntAct/BioGRID) [PMID 28514442, 33961781]; XPO1 (BioGRID) [PMID 24013421]; XRN2 (IntAct) [PMID 35914814]; ZC2HC1A (BioGRID) [PMID 35831314]; ZRANB1 (BioGRID) [PMID 33853758, 35944360].